Organism: Rattus norvegicus
Source: Gene Ontology annotations
Aspect: biological process
Evidence codes: IDA direct assay

Genes annotated directly (1):
- Ahr (aryl hydrocarbon receptor): involved in, IDA PMID:9056263

GO term: positive regulation of mating-type specific transcription, DNA-templated
Any mating-type specific process that activates or increases the rate of cellular DNA-templated transcription.
Identifier: GO:0045895
Synonyms: positive regulation of mating-type specific transcription, DNA-dependent; up regulation of transcription, mating-type specific; up-regulation of transcription, mating-type specific; upregulation of transcription, mating-type specific
Parent terms: is a regulation of mating-type specific transcription, DNA-templated; is a positive regulation of DNA-templated transcription
